pegylated
Homo sapiens, Harmonizome dataset GeneRIF Biological Term Annotations

Set type: biological term
Association: gene-biological term associations from literature-supported statements describing functions of genes
Measurement: association by literature curation

Genes (21):
- HLA-DRB1 (major histocompatibility complex, class II, DR beta 1)
- CXCL10 (C-X-C motif chemokine ligand 10)
- IFNA2 (interferon alpha 2)
- ERBB2 (erb-b2 receptor tyrosine kinase 2)
- MDM2 (MDM2 proto-oncogene)
- ITPA (inosine triphosphatase)
- JAK2 (Janus kinase 2)
- MUC1 (mucin 1, cell surface associated)
- TLR8 (toll like receptor 8)
- IFNL4 (interferon lambda 4 (gene/pseudogene))
- HLA-DQB1 (major histocompatibility complex, class II, DQ beta 1)
- IFNLR1 (interferon lambda receptor 1)
- TLR7 (toll like receptor 7)
- IFNL3 (interferon lambda 3)
- ADM (adrenomedullin)
- BCHE (butyrylcholinesterase)
- ACHE (acetylcholinesterase (Yt blood group))
- IL10 (interleukin 10)
- SFTPD (surfactant protein D)
- KLRC1 (killer cell lectin like receptor C1)
- SOCS1 (suppressor of cytokine signaling 1)
